Organism: Danio rerio
Source: Alliance of Genome Resources disease annotations
Evidence codes: IEA electronic annotation

Associated genes (2):
- ube2a (ubiquitin-conjugating enzyme E2A (RAD6 homolog)): implicated via orthology, IEA based on UBE2A (Hsa)
- ube2al (ubiquitin conjugating enzyme E2 A, like): implicated via orthology, IEA based on UBE2A (Hsa)

Disease: syndromic X-linked intellectual disability Nascimento type
A syndromic X-linked intellectual disability characterized by intellectual disability with dysmorphic features, including large head, synophrys, prominent supraorbital ridges, almond-shaped and deep-set eyes, large ears, wide mouth, myxedematous appearance, hirsutism, abnormal hair whorls, micropenis, and onychodystrophy that has material basis in mutation in the UBE2A gene on chromosome Xq24.
Identifier: DOID:0060820
Synonyms: MRXS30; MRXSN; Nascimento form of syndromic X-linked intellectual developmental disorder; syndromic X-linked intellectual developmental disorder, Nascimento type; syndromic X-linked mental retardation 30; syndromic X-linked mental retardation, Nascimento type
Parent terms: is a syndromic X-linked intellectual disability
